Organism: Xenopus tropicalis
Source: Alliance of Genome Resources disease annotations
Evidence codes: IEA electronic annotation

Associated genes (2):
- LOC100494743 (intercellular adhesion molecule 5): marker via orthology, IEA based on ICAM1 (Hsa)
- LOC100494903 (intercellular adhesion molecule 5): marker via orthology, IEA based on ICAM1 (Hsa)

Disease: Prinzmetal angina
A coronary artery vasospasm characterized by spasms of the coronary arteries that occur while at rest, generally late at night or early in the morning, resulting in severe chest pain with preserved exercise capacity.
Identifier: DOID:0111151
Synonyms: angina inversa; Prinzmetal's angina; Prinzmetal's variant angina; Prinzmetals angina; variant angina; variant angina pectoris
Parent terms: is a coronary artery vasospasm; is a intermediate coronary syndrome
